Organism: Homo sapiens
Source: miEAA, NPInter mature

microRNAs (19):
hsa-miR-15b-5p, hsa-miR-497-3p, hsa-miR-1224-3p, hsa-miR-503-3p, hsa-miR-1251-5p, hsa-miR-433-3p, hsa-miR-142-3p, hsa-miR-182-3p, hsa-miR-155-3p, hsa-miR-28-3p, hsa-miR-424-5p, hsa-miR-103a-2-5p, hsa-miR-195-3p, hsa-miR-218-1-3p, hsa-miR-5590-3p, hsa-miR-613, hsa-miR-708-3p, hsa-miR-3139, hsa-miR-16-1-3p

microRNA set: DCP2
